retinal cone dystrophy 4
Rattus norvegicus, Rat Genome Database disease ontology annotations

A cone dystrophy that has material basis in homozygous mutation in the CACNA2D4 gene on chromosome 12p13.

Identifier: DOID:0081023
Synonyms: CACNA2D4-RELATED CONDITION; CACNA2D4-RELATED DISORDERS; CACNA2D4-RELATED RETINOPATHY; RCD4
Parent terms: is a cone dystrophy; is a retinitis pigmentosa
Evidence codes: ISO sequence orthology

Genes annotated directly (1):
- Cacna2d4 (calcium voltage-gated channel auxiliary subunit alpha2delta 4): ISO from CTD; ISO from OMIM; ISO from ClinVar PMID:16877424
